Gene set: UM-UC-3
Species: Homo sapiens
Database: Harmonizome dataset COSMIC Cell Line Gene CNV Profiles
Set type: cell line
Association: gene-cell line associations by copy number variation of gene across cell lines
Measurement: copy number variation by microarray

Low copy number (29):
ETFA, NRG4, TMEM266, TYRO3P, SNAR-H, KCNE5, NXT2, CRIPTO3, ACSL4, CHRDL1, PAPSS2, ATAD1, CFL1P1, KLLN, PTEN, FBXW10B, TMTC2, LRRTM4, TRIM16, SNORD96B, TMEM164, AMMECR1, GUCY2F, RTL9, NEGR1,
MIR3978, LRRN3, PSG4, LOC284344
